Dlx3 (distal-less homeobox 3) (part 2 of 2)
Mus musculus, TFLink, small- and large-scale evidence

Targets, continued:
Phf21b, E2f7, Abhd5, Atp2a2, Tram2, Cox5b, Mia2, Tex30, Mrpl49, Zfpm1, Uqcr11, Ssna1, Adprs, Gen1, Mat2b, Cad, Snx25, Ly6g6c, Izumo4, Rnf208, Tent5c, Pik3c2a, Zswim1, E2f1, Dhx34,
Ttc21a, Cldn8, Rpl9, Sec61b, Btg1, Ano10, Sppl3, Ccdc174, Kctd13, Fpgs, Josd1, Slc26a2, Sae1, Man2a1, Dgat1, R3hcc1l, Pdcd2l, Mpv17l, Dmkn, Hsdl2, Rundc1, Anln, Itpk1, Smg7, Egln1,
Coro2a, Ankrd22, Larp7, Rubcn, Gid4, Naa15, Pcnx3, Vdac3, Pdlim2, Cep85, Ppm1a, Nfkbia, Pex3, Yap1, Nectin3, Nfu1, Sema3a, Cdc42bpa, Mgmt, Mark4, Atf6, Foxo3, Ptges3, Elovl4, Rnf7,
Pnkd, Top3a, Cbfb, Rcbtb1, Fam3c, Mrpl18, Dnajb6, Prr14, Dcun1d4, Usp1, Kdm4a, Zcchc8, Trappc2b, Sesn2, Adipor2, Cdc6, Stk25, Apool, Khsrp, Ndufs3, Eif2b5, Plekhh3, Bms1, Tln2, Reep4,
Patl1, Anapc10, Zfp696, Zc3h3, Ell, Iqch, Foxm1, Tsku, Sgta, Arhgef19, Efcab14, Arpc1b, Rbm12b2, Arfgef2, Cox7a1, Bnip3l, Yars1, Kpna1, Tbcd, Gm527, Arl2bp, Tlcd1, Nap1l4, Ssrp1, Dck,
Skap2, Brat1, Angel1, H2ac13, Mex3b, Larp1, Ap5b1, Cdkn1a, Ddr1, Rnf26, Tapbp, Tnks2, Odr4, Edrf1, Pgam1, Ltbp4, Acly, Lgals8, Dennd4a, Kpna3, Magi1, Sugp2, Fra10ac1, Klhl12, Osbpl5,
Hoxa4, Atp5pb, Hexim2, Sypl1, Hnrnpa2b1, Mepce, Ctdp1, Myzap, Edc4, Plekhf2, Rpl31, Mphosph9, Uso1, Dop1a, Adamts1, Cd151, Trpv1, Cpsf4, Zbtb26, Gtf2h5, Slx1b, Mafk, Slc25a1, Tmcc3, Zcchc17,
Frs2, Gja4, Chmp2b, Tcta, Coa6, Etf1, Dnai1, Avpi1, Epc1, Sephs2, Taf1a, Map2k4, Skic3, Ube2k, Yipf6, Uba3, Taco1, Ccp110, Pik3ca, Tmem19, Macroh2a1, Mpped2, Alg2, Washc2, Tpx2,
Ctdnep1, Rnf166, Strada, Iqgap1, Emc6, Cds2, Prmt7, Mcm3, Nol12, Rad51, Kat6a, Itsn1, Ctu2, Akap13, Ppp4r3b, Ppme1, Brca2, Usp2, Odad1, Gtpbp6, Mysm1, Hs3st6, Pi4k2a, Rpl27, Eif4a1,
Nudt2, Sbds, Cnot8, Usp15, Mib2, Psmb2, Pop7, Ttc9c, Celf2, Atp8b1, Crls1, Prim1, Abce1, Sec22a, Gpbp1, Cox18, Tex2, Ankrd24, Crk, Plekhj1, Rapgef2, Traf6, Siral2, Eif1a, Eif2b4,
Mrpl35, Rpl10a, Mapkapk2, Ccdc18, Ppp1r13b, Shld2, Avl9, Tmed9, Slc16a10, Slc25a44, Rassf3, Rnf130, Galk2, Spo11, Sik1, Ivl, Mlxipl, Slc30a1, Tbce, Phlda1, Mblac2, Thap12, Ndufs6, Pbld1, Cnot1,
Srrm4, Snrnp27, Zswim4, Tinf2, Taf3, Lmbrd1, Afg1l, Psen2, Cops7a, Vps29, Ppp1cb, Snrk, Tpr, Chd1l, Adam10, Ivns1abp, Paxbp1, Cenatac, Cnppd1, Rps21, Bmpr2, Zfp64, Tgfbrap1, Gga1, Akt1s1,
Nt5c3, Pdcl3, Atm, Ier5, Rev1, Mrfap1, Actbl2, Gtf2i, Id4, Ppat, Il17re, Son, Glrx3, D16Ertd472e, Cep192, Serbp1, Ppm1d, Tppp, Cwf19l2, Gm5617, Rnf19b, Chid1, Cnpy4, Lpcat3, Spry2,
Marcksl1, Eps15l1, Ndufs5, Ppp2r5a, Xrcc6, Pnrc2, Proser1, Zfp41, Atosa, Ccdc157, Lss, Slc37a3, Rapgef6, Ireb2, Rab11fip4, Lmnb1, 3110001I22Rik, Uqcrc1, Plekhg5, Arap1, Hnrnpdl, Prrc2a, Rhoa, Itm2b, Flnb,
Ice1, Cfap184, Xrcc2, Lactb2, Prkar1a, Aip, Sec61g, Acsl3, Tube1, Gcfc2, Faap100, Phldb3, Tle4, Lbhd1, Slc1a5, Golga7b, Atp6v0d1, Urod, Mak16, Mmd, Elp3, Tfam, Pagr1b, Saysd1, Creld1,
Thoc1, Gpr107, Rbbp6, Tfb2m, Foxi3, Ppp1r35, Med18, Pard3, Inca1, Abtb3, Cfap36, Scamp3, Tedc1, Qars1, Sertad4, Snx8, Metap1, Slc25a11, B3galnt2, Naa40, Larp4b, Erlin1, Atg4d, Mettl25b, Paics,
Mis18a, Ebag9, Desi1, Arhgap29, Adgrv1, Fam76a, Krt17, Spata1, Ttyh3, Ube2g1, Pola2, Pex19, Zfp276, Diablo, Naga, Vps26c, Stk40, Cacul1, Mbip, Rrm1, Arsk, Efnb2, Cfap300, Cln5, Dusp1,
Rab35, Nup214, Tspan4, Acsl1, Dda1, Tsc1, Sowahb, Xpo5, Gpt2, Tor1aip1, Cyb5r4, Tcf19, Efhc1, Exoc2, Usp14, Dnajb1, Irf2bp2, Snx6, C2cd2, Ranbp2, Coq8b, Tmem41b, Mien1, Zbtb45, Elovl7,
Usp4, Ptpn4, Polr3a, Septin2, Tra2a, Cnot9, Cspp1, Gab1, Hus1, Ndufa9, Tagln2, Ift20, C2cd3, Spaca6, Pfkm, Elmod3, Nelfe, Ndufs8, Pkn2, Trmt2a, Cers5, Actb, Ssb, Kat6b, Lin54,
Ccno, Psmf1, Lpin1, Saxo6, Spring1, Dmxl2, Tti2, Ctnna3, Rab10, Prorp, Dnajb4, Vps72, Cks2, Actn3, Carnmt1, Cnnm3, Odc1, Lrrc8d, Memo1, Bcl11a, Tm4sf1, Ncaph2, Gmcl1, Bmf, Zdhhc16,
Etnk2, Eif4g1, Tex264, Gtf3c1, Kctd3, Zbtb6, Bag5, Lgals3, Mgat4b, Mrpl22, Nubp1, Mettl26, Suclg1, Mrpl15, Chaf1b, Casc3, Syn3, Wnt7b, Scarb1, Cd82, Ptdss2, Mknk1, Cpt2, Spata33, Adipor1,
Ptpn11, Zkscan6, Safb, Mastl, Ier3, Lemd2, Hspa14, Pask, Prelid3b, Ncbp1, Gm10644, Lca5l, Vamp3, Iba57, Epb41l2, Cdk10, Xdh, Carinh, Unc5b, Ankrd26, Ggnbp2, Mycbp, Hnrnpa3, P4hb, Esrra,
Pofut2, Gid8, Ccdc17, Ppia, Serf2, Chek1, Slc25a36, Arrdc3, Eif3j1, Raly, Etfrf1, Dnpep, Trim24, Echs1, Pttg1ip, Sdhb, Ncapg, Zfp513, Orc3, Tmem192, Txnl1, Itga2b, Gm9903, B9d2, Gpcpd1,
Cldnd1, Cnot6l, Pno1, Nme1, Atp11b, Gspt1, Brf1, Cog5, Ogfod2, Itga6, Borcs6, Tigd2, Tshz1, Tmtc3, Ptch1, Trmt10c, Pcid2, Rac1, Vamp4, Ccdc159, Ahdc1, Ube2d3, Slc68a1, Tfap2c, Rcbtb2,
Smchd1, H2bc7, Gng5, Psmd14, Scp2, Rbm38, Vrk1, Tars1, Mtrr, Phf7, Pacrgl, Diaph2, Snx2, Asf1b, Rabl6, Nup58, Pias1, Mims1, Atp6v1a, Atrn, Ovol1, Pum3, Nit2, Zfp142, Ogt,
Klc4, Vps51, Syt16, Rrm2b, Anxa9, Zgpat, Phf20l1, Zpr1, Foxo1, Rnf126, Acss2, Slc25a3, Trappc8, Coa8, Zmym4, Kdm4b, Gfpt1, Ythdf3, Ccdc146, Faim, Sfi1, Tomm70a, Ubxn1, Fxyd3, Znhit1,
Isy1, Ahcyl1, Rnf8, Uxs1, Calcoco1, Khdrbs1, Dph3, Iscu, Gpr155, Calm2, Zbtb12, Cmtm6, Rsu1, Smn1, Tfip11, Tlcd2, Odad4, Rnf149, Lrp1, Tiprl, Catsperg1, Fam98a, Dph1, Slc25a19, Golim4,
Ypel5, Tbc1d2, Adam15, Cisd1, Dnajc5, Ndc80, Palb2, Pigo, Rab5if, Usp43, Washc1, C1ql1, Thrap3, Slc20a1, Tbc1d9, Fem1b, Lmf2, AA474408, Usp32, H2ac23, Mindy1, Ints6, Neurl1b, Med26, Seh1l,
Rpl36, Ezr, Rplp2, Dcaf15, Stx18, Ppib, Dixdc1, Luc7l3, Selenot, Slf2, Hivep1, Smim12, Usp20, Katna1, Lin7b, Orai1, Pcgf1, Fam227a, Slc12a4, Cdkl2, Stk3, Abca5, Hspa8, Cert1, Stk38l,
Cdc42se1, Rbm42, Ncam1, Tmem35b, Zfp526, Alas1, Lrrc46, Brd2, Gars1, Pts, Zfp28, Kif13b, Hdhd3, Dbp, Gatd1, Slc25a20, Amt, Lpp, Hibadh, Slc33a1, Cep350, Trappc3l, Kat2b, Zdhhc24, Crebzf,
Stx8, Zfp318, Zgrf1, Aacs, Fyco1, Zfp719, Vps26a, Rhbdd1, Zfp715, Pde4b, Taf11, Tmed3, Tmem39a, Ptprn2, Rbl2, Ccdc57, Ap2s1, Rwdd1, Fcf1, Cdk2ap1, Cend1, Otud7b, Pcgf3, Xpo6, Tnk1,
Dct, Rpl14, Papola, Mapk3, Arhgap12, Cbx8, Llgl1, Ipo13, Mdh2, Mpzl2, Wiz, Sde2, Stk17b, Stn1, Arl4c, Bglap, Zw10, Guk1, Rab5c, Lmbrd2, Cdt1, Dad1, Tmem126b, Lrrc40, Bbip1,
Wrap73, Arap2, Serpine1, Kif13a, Tasp1, Clns1a, Fam227b, Phlpp1, Proca1, Dnajc7, Cep120, Bcl2l11, Aimp1, Ippk, Zfp334, Vma21, Rb1cc1, Yju2b, Ubox5, Rbbp4, Arrdc1, Dido1, Grpel2, Aasdh, Ggcx,
Rabgap1, Enoph1, Pkp3, Myo9a, Cpd, Tnc, Gm11175, Ino80b, Sap30, Ddx41, Rprd1a, Zfp768, Fhl4, Twsg1, Cbarp, Adrm1, Cyrib, Eme1, Bbs1, Trmt5, Vwa1, Rtl6, Gdpd1, Cmtr1, Nptn,
Evpl, Mrpl10, Rnf24, Syngr4, Nup93, Pusl1, Adk, Zfp638, Exosc8, Vcp, Lnpep, Rce1, Pa2g4, Ndufaf5, Rab11fip1, Snf8, Smdt1, Kiz, Rab18, Frmd4b, Hdac4, Ncbp2as2, Eapp, Lrrc1, Birc2,
Crybg2, Plch2, Tcp1, Prkch, Usp48, Supt4a, Socs4, Hoxc13, Rhno1, Senp2, Uggt1, Arvcf, Lamtor2, Irf2bpl, Prpf4b, Tgm6, Ankrd28, Arhgef10l, Tbc1d14, Capzb, Bag1, Ncoa5, Nub1, H2bc18, Atp5f1d,
Lrwd1, Rmdn3, Eif5, Sugt1, Riox1, Tnk2, Kif20a, Lonp2, Dlx5, Cysrt1, Snap29, Bbc3, Rars2, Hbp1, Trappc9, Usp45, Macrod2, Wdr45b, Pus10, Them4, Ilrun, Ypel2, Tgfb1, Ubtd2, Cnpy2,
Lamtor3, Atxn1l, Zbtb43, Sash1, Fstl1, Wdfy2, Hnrnpul2, Ccdc12, Ttc3, Hsph1, Tada2b, Nfia, Igsf9, Mettl8, Ppp5c, Relch, Kcnq1, Smg1, Zmynd8, Chchd4, Ldlrad3, Stambpl1, Mars2, Pomt1, Grina,
Mt1, Emc8, Polrmt, Ndufs7, Gss, Eif3d, Atg10, Mrpl45, Apbb3, Eif1, Sirt1, Zmym1, Rai14, Ephb3, Pgm2, Ccng1, Txndc12, Birc6, Fbxo3, Sbf1, Pisd, Cep170, Arrdc2, Kif1c, Rbm41,
Slc25a29, Ankrd40, Sfr1, Atg2a, Il22ra2, Slc7a5, Donson, Tnfrsf12a, Dcbld2, Mob1a, Nip7, Hyal4, Gm9, Prn, Bet1l, Gpank1, Nfkbiz, Rbm5, Poli, Ndfip2, Nek4, Pcmtd2, Ttll1, Marchf2, Yars2,
Plet1, Pkig, Zfp408, Sirt6, Rtkn, Chd2, 2200002D01Rik, Timm22, Vmn1r4, Polr2i, Eef1d, Cln8, Exd2, Nfyb, Fam193b, Kif3a, Slc35e2, Rnd2, Trmt61a, Tmem38b, Mvk, Hmgcr, Tor1aip2, Klhl8, Lrig3,
Prepl, Ptpn23, Fasn, Sltm, Eef1akmt1, Crym, Heg1, Tcf3, Dsg2, Tmed5, Mrnip, Tnnt1, Ubr4, Tob2, Sarm1, Dpf2, Arf1, Usp5, Ndufb4, Smim14, Tram1, Gnb1, Top1, Tcf4, Med31,
Cdkal1, Zfp213, Nvl, Tmx3, Pih1d1, Hopx, Pigf, Cnpy3, Dsc3, Xpo1, Vav2, Cdc7, Ipo5, Hsdl1, Atp5mj, Dcp2, Pus7, Cbx2, Pink1, Abcc1, Ap2m1, Kbtbd3, Rpl13, Vps13c, Gm27021,
D8Ertd738e, Sbk1, Ndrg3, Ccdc171, Csnk2a2, Phykpl, Chordc1, Plk3, Pkd1, Micall1, H4c1, Npat, Tbc1d32, Cmc1, Paip2, Gm21974, Zfp866, Mmgt1, Hnrnpd, Sptlc1, Fbxw9, Kctd12, Rab40c, Psmb6, Farp2,
Tmem259, Mideas, Ncapg2, Mtmr4, Zdhhc12, Cops8, Anapc5, Eif5b, Rpl18, Mios, Klf11, Fam187b, Ociad1, Fkbp15, Rnf115, Wdr35, Flcn, Epn3, Smim29, H2ac6, Calm3, Mesd, Adamtsl5, Rhpn2, Camsap1,
Hypk, Pfkfb4, Ccdc127, Igsf8, Anapc7, Prkn, Ube2v1, Casz1, Trbv31, Sf3b2, Cyth1, Hnrnph3, Kdm2b, Pou6f1, Tnfaip8l1, Ift57, Mga, Dcaf12, Mex3d, Fastkd5, Ddit3, Cdc50b, Ormdl2, Zfp729a, Dnajc6,
Gtpbp10, Dync1h1, Cenpl, Mrpl3, Nolc1, Tnik, Tp63, Ndufb6, Grb2, Myl12a, Dnase1l2, Cops4, Tk1, Wdr47, Dennd6a, Armc6, Stk32c, Dedd2, Gramd2b, Efemp2, Hyal2, Ggct, Srr, Rad9b, Lsm7,
Xrcc1, Rpl3, Wbp2, Rpl41, Rfxank, Ube2q1, Arhgap27, Sdk1, Kin, Tmem216, Taf6, Dpysl2, Ufl1, Jun, Anxa2, Mea1, Blvrb, Ergic1, Slc7a1, Psma5, Otud1, Hpf1, Ipmk, Eif5a2, Runx2,
Zfp217, Gcdh, Fis1, Rab11fip5, Mcur1, Arid3a, Fam90a1b, Tas1r1, Creb5, Adcy9, Nomo1, Jtb, Smim20, Dhodh, Hdac5, Taf4, 2310022A10Rik, Klhl38, Copg1, Ankrd46, Rabepk, Atp13a3, Timm10, Arl5b, Siae,
Jagn1, Pdp1, Rabggtb, Adck5, Tmem54, Clasrp, Rnf167, Cers2, Cib1, Dhx16, Timm44, Tmem170b, Scyl2, Shroom3, Stx2, Bfar, Ints4, Cep295, Ap3s2, Mad2l1, Ints2, Nus1, Sirt7, Pagr1a, Fbxo27,
Eef1akmt3, Rfx2, Kbtbd7, Ift122, Daxx, Wdr12, Ttc19, Usp34, Tmem129, Pak4, Rdh10, Mrps27, Ccdc120, Fxr2, Rab8a, Mtf1, Rngtt, Tln1, Prpf19, B3gnt8, Mtmr10, Trnau1ap, Gm5113, Phb1, Tmem63b,
Ago1, Tcn2, Kif16b, Rdh1, Aebp2, Actn1, Yipf5, Ube2t, Rit1, Polr1c, Pdpk1, Aldh16a1, Rpp38, Hmbs, Pex16, Abcd4, Pdxdc1, Cdyl, Nrxn3, Mrpl51, Eml4, Bcl9l, Hikeshi, Ankrd13c, Prdx1,
Timm8a1, Slc3a2, Kif2c, Pla2g2e, Tbc1d10a, Mt4, Pafah1b1, Arhgdia, Znrf3, Dnaaf10, Eif5a, Mical2, Tsn, Mcph1, Shmt1, Mapkap1, Junb, Dhx37, Ube2n, Pabir2, Epcam, Slc7a6os, Phf12, Hp1bp3, Rora,
Birc5, Card14, Jak2, Snx3, Ndufa13, Chmp3, Strbp, Endou, Dnajc16, Ipp, Ppp1r12c, Ccnd2, Eef2k, Arsa, Gnl3l, Rps17, Upf1, Ets1, Ckmt1, Ube2f, Gtf2e2, Cdc34, Tmem65, Zhx2, Zdhhc13,
Vps28, Dnai7, Ccdc124, Prr14l, Akap7, Mindy2, Limk1, Lrrc8a, Pnpla7, Abhd12, Cops7b, Hmgb2, H2ac7, Arel1, Hebp2, Krcc1, Arhgap28, Ddx10, Hat1, Kiaa0100, Zfp593, Ccdc162, Abhd11, Prkag1, Fosb,
Kctd20, Agps, Klhl22, Mcmbp, Stx12, Acbd4, Amn1, Fbrsl1, Samtor, Nutf2, Rpl23, Cand1, Mageb3, Pom121, Pkp2, Noa1, Tapt1, Trp53bp2, Gins1, B3gnt2, Tmem183a, Ppp1r11, Sema6a, Gatc, Ubfd1,
Diaph3, Ralbp1, Sra1, Cst3, Rab6a, Atp13a2, Qtrt2, Sprr1a, Pgm2l1, Tipin, Mtfr1l, Mypop, Per1, Ankrd9, Nfatc3, Cog6, Ipo9, Aldh3b2, Ctsd, Pex10, Gpatch8, Zc3h12a, Ppp4r2, Mdfic, Cdc14b,
Slc38a6, Gltp, Spg11, Rbfox2, Klk7, Ube2z, Camkmt, Cenpk, Alkbh4, Mpv17l2, Ssmem1, Myo18a, Zmym3, Nubpl, Cep290, Arpc1a, Acvr2b, Zfp281, Gale, Steap4, Egln2, Isg20l2, Colgalt1, Pot1b, Pgpep1,
Klhdc4, Dguok, Tmem184a, Dusp4, Pofut1, Rad17, Hsbp1, Mfsd8, Mllt1, Elmod1, Dhx40, Marchf8, Acad10, Sanbr, Klf13, Epm2aip1, Hint1, Zfp661, Psap, Prkab1, Tmem125, G6pc3, Mllt11, Cdadc1, Ptpn2,
Hacd2, Rogdi, Lsm5, Adgra3, Prss53, Mrpl41, Kif5b, Sdf4, Afdn, Nxf1, Tmc6, Chmp5, Pard6b, Atg16l2, Copg2, Tmem60, Slc39a6, Ints14, Itgav, Bard1, Slc22a23, Sart3, Tsen54, Eprs1, D5Ertd579e,
Srebf1, Smc2, Ranbp1, Srsf2, Dtwd1, Sart1, Kdf1, Mief2, Erg28, Fignl1, Syt8, Tatdn2, Akirin1, Apoo, Hmgn2, Nup133, Adtrp, Rae1, Hacl1, Cap1, Slc31a1, Pdia4, Cers6, Ubtd1, Bicdl1,
Hjurp, Rfc4, Gm10549, Spink8, Zfyve19, Nin, Eif3k, Gm20481, Pias4, Zcwpw1, Ctsc, Arl5a, Cc2d1a, Arhgap40, Tmcc1, Rab3gap2, Cherp, Arpc2, Zfp639, Ppp1r13l, Dhdds, Cipc, Rusc1, Il17rb, Ccm2,
Ppp1r14a, Cenpi, Cdan1, Tmx1, Pold4, Cfl1, Ecd, Garin5a, Spsb4, Atosb, Prom2, Gtf2h1, Rab21, Aldh9a1, Parp2, Fnip1, Pot1a, Krtap2-20, Sgtb, Comtd1, Clp1, Nudt7, Cdkn2b, Eeig1, Camkk1,
Tmem131, Atg5, Sepsecs, Rbm17, Gm5148, Ube3a, Klhl2, Sec24c, Mrpl50, Sdhc, Nisch, Fyttd1, Gatb, Ell2, Atp5pf, Nuak2, Bok, Taok3, Slc35a4, Spag9, Dnaja1, Zfp11, Ranbp3, Limk2, Rfwd3,
Ovol2, Unc50, Fbxo46, Eef2, Mrps24, Krt25, Stat3, Plrg1, Pign, Dctn4, Ssc4d, Rps11, Chmp7, Anxa8, Mrps21, Mybl2, Dsc1, Peli1, Hs2st1, Ppp2r5b, Micu1, Gchfr, Ramac, Ufm1, Cry2,
Psmd3, Gabarap, Gtf2b, Anxa5, Btf3l4, Il4i1, Clptm1, Chdh, Vps11, Atg16l1, Dnajb12, Hk2, Ro60, Dcaf1, Zcchc4, Fbln1, Gins2, Ralb, Abhd17c, Ccar2, Stx4a, Golga5, Pex13, Pptc7, C1d,
Selenbp1, Tmub2, Pomp, Csnk1a1, Phldb1, Cgref1, Stx5a, Cabyr, Nup42, Pik3cb, Afg2a, Traf7, Dnm1l, Aldoa, B3galt6, Ccz1, Pan3, Mier2, Acer3, Zdhhc17, Pcmtd1, Kif20b, Zfand1, Galnt18, Fosl2,
Katnbl1, Tyw1, Eral1, Cdv3, Uqcc5, Arhgap22, Zfp46, Snip1, Rmnd5a, Ap3m1, Nup188, Esf1, Fah, Agtpbp1, Btbd8, Cd2bp2, Zfp974, Nrg4, Cacng2, Zfp106, Rbm8a, Hes1, Prc1, Txnl4a, Usp39,
Cby1, Focad, Ap5z1, Pkmyt1, Cic, Oser1, Zfp277, Snx30, Abhd4, Lsm6, Dtx2, Serac1, Papss1, Cdca7l, Nrf1, Dusp7, Pigg, Cep78, Tgm3, Neu1, Eef1e1, Trim37, Slc38a12, Golga1, Dus2,
Xxylt1, Mettl1, Esyt1, Cyld, Mbnl2, Rgl2, Skp2, Gigyf2, Ttc4, Bcap31, Cbfa2t2, Xndc1, Csnk1g2, Coq10b, Rps20, Cmip, Dazap2, Mzt2, Srsf10, Kidins220, Slc35g1, Pdap1, Rcan3, D830039M14Rik, Kansl3,
Creb3, Abhd17a, Nat9, Dennd4c, Sod1, Rbm25, Mtmr2, P4ha1, Tsacc, Nphp3, Akap1, Abcf3, Pabpc1, Zfp473, Xntrpc, Slc25a45, Bcat1, Sipa1l3, Pja2, Plekhm3, Rarg, Polr1b, Epb41l5, Trmu, Il6ra,
Drg2, Pitpnb, Samhd1, Polr2b, Add3, Dynll1, Pbdc1, Ap1g1, Prkab2, Cep83, Pi4ka, Ass1, Slc35e4, Aen, Trpv3, Utp14b, Acvr1b, Gon7, Tada1, Hmgn1, Uhrf2, Elovl1, Get4, Cnnm4, Taf9,
Nelfcd, Mon1b, Prnp, Rnf215, Emp1, Slc30a9, Adgrf2, Mtch2, Tmem209, Dnaaf1, Naa16, Tdrd7, Dolk, Polr2l, Ptpa, E2f6, Nfkb2, Zscan12, Gjb2, Sdhaf4, Dsel, Atp6v1d, LTO1, Epg5, Tmem106c,
Tigd5, Taf4b, Hint3, Ajuba, Irgq, Phactr4, Nop16, Trmt11, Cox4i1, Arfgap3, Crocc, Lonp1, Polr3c, Txlna, Yif1b, Chpt1, Rassf1, Psmd12, Meaf6, Gucd1, Slc19a2, Ncapd2, Phkb, Acer2, Nfib,
Itgb1, Uevld, Cisd2, Zfp637, Mtpn, Xpnpep1, Bet1, Vps35, Scnn1g, Fubp1, Fastk, Phb2, Rev3l, Noc4l, Atp2b1, Herpud2, Gzf1, Gamt, Rnf141, Gatad2a, Ttll12, Ddit4, Tmem109, Rnf34, Ggh,
Myl6b, Mrpl19, Gstm7, Pgap3, Itfg2, Tmem79, Ppp2ca, Uba1, Snx14, Eci2, Fhit, Scaf11, Sptbn1, Msh2, Smu1, Atp5f1b, Slc30a5, Timm29, Tbc1d22a, Psmg1, Tcerg1, Telo2, Caap1, Ergic2
